Set: regulation of carbohydrate metabolic process
Species: Homo sapiens
Database: Harmonizome dataset GO Biological Process Annotations 2025
Description: Any process that modulates the frequency, rate or extent of the chemical reactions and pathways involving carbohydrates. (Gene Ontology, GO_0006109)
Link: http://amigo.geneontology.org/amigo/term/GO:0006109
Set type: biological process
Association: gene-biological process associations from curated gene annotations
Measurement: association by literature curation

Genes (16):
- ADIPOQ (adiponectin, C1Q and collagen domain containing)
- ADIPOR1 (adiponectin receptor 1)
- BCKDK (branched chain keto acid dehydrogenase kinase)
- FOXK1 (forkhead box K1)
- FOXK2 (forkhead box K2)
- GNB3 (G protein subunit beta 3)
- MLYCD (malonyl-CoA decarboxylase)
- PDK2 (pyruvate dehydrogenase kinase 2)
- PDK3 (pyruvate dehydrogenase kinase 3)
- PDK4 (pyruvate dehydrogenase kinase 4)
- PDPK1 (3-phosphoinositide dependent protein kinase 1)
- PRKN (parkin RBR E3 ubiquitin protein ligase)
- RORA (RAR related orphan receptor A)
- RORC (RAR related orphan receptor C)
- SCARB2 (scavenger receptor class B member 2)
- SIRT1 (sirtuin 1)
